GDNF-AS1
Homo sapiens, Enrichr library lncHUB lncRNA Co-Expression

Set type: genes whose expression correlates most with the named gene across public RNA-seq samples
Resource: https://amp.pharm.mssm.edu/lnchub/

Genes (100):
AKAP6 GDI1 PCDHGA4 KHDRBS3 PCDHGB5 GNAO1 PCDHGA6 PLXNB3 ZBTB47 GPR158 PCDH15 PCDHGC3 GRIK2 HEY1 PCDHGA5 PCBP4 ZDHHC22 APC2 ASIC4 CARMIL3 PCDHGC4 SOX6 RNF157 PCDHGB2 PCDHGA9
SMIM45 PCDHGA8 DPYSL4 GRIA4 DSCAM P2RX6 ASIC1 GDNF SCRT1 GALNT13 SHISA7 SMOC1 ADGRB3 PCDHGA7 PCDHGB7 PCDHGB4 PCDHGA11 YPEL4 PCDHGA12 SEPTIN3 GPR162 ZCCHC24 PCDHGA1 CDK5R1 PCDHGA10
SHD USP11 EFR3B GAREM2 SMIM18 PDZD4 UNC80 OLIG2 MMP16 DSCAML1 ATCAY PHLPP1 MYT1 MAP2 PCDHGB6 GPSM1 FAM222A MTCL3 SRPK3 GDAP1L1 LSAMP PCDHGC5 FXYD6 LHFPL4 NCAM1
CMTM5 MTSS2 CLASP2 ASTN1 PHYHIPL ADAM22 NLGN2 GPR173 MAST1 PWWP3A BCAN OLIG1 LRRTM3 RTP5 SOX8 MDGA2 PCDHGA2 PCDHGB1 RFTN2 UNC79 PCDHGA3 PCDHGB3 RNF112 NRXN2 ATAT1
